# GTEx Pituitary 20-29 vs 30-39

Organism: Homo sapiens
Source: Harmonizome dataset GTEx Tissue-Specific Aging Signatures
Set type: tissue sample
Association: gene-tissue sample associations by differential expression of gene across tissue samples
Measurement: gene expression by RNA-seq

aging signature described by "GTEx [Tissue] [Background Age] vs [Sample Age]" (Genotype Tissue Expression)

Increased expression (250):
FRAS1, FBXL8, SCN2A, SERPINA10, DYRK1B, SLC35E1P1, SLC16A14, SCARNA13, ERV3-1, GAA, DYNC1H1, SCML2P2, FNBP1P1, SMG7-AS1, SLC26A1, SLC26A7, SCGN, ELAVL4, ST8SIA3, SSC4D, SMPDL3B, FAM3B, FSIP2, ENPP7P10, SIX1,
EDA, ELF2, SLC5A6, SMN2, GLS2, EPHX3, EPHX2, ETFA, SHISA7, SPNS1, EVL, STAG3L5P, FAM66A, FAM106A, GNRH2, SLC44A3, GPRIN1, GPRIN3, GNAL, GNAZ, GAS6-AS1, SMCR5, FAM86JP, SIGLEC7, GRIA2,
GABRA4, FABP5, SNX8, SSTR5, FAM86B1, STAG3, SFXN2, FBLN7, FMN2, FMN1, FGFR3, FAXC, SPSB3, FRG1JP, SELENOP, SEPTIN14P20, FCSK, SEPTIN5, GET1, EIPR1, FAAH, GIPC2, GBP6, SERTAD4-AS1, GRAMD1C,
GPX7, FAM86EP, STUM, GBA1, SPATA46, GMDS-DT, GNAO1-AS1, SEC22B2P, EP400P1, STPG3-AS1, EIPR1-IT1, SLC66A1LP, FRG1HP, SLC44A3-AS1, STPG3, FBXL9P, ELAPOR2, FHIP1A, STXBP5-AS1, ELOVL4, SLC9A2, FKRP, FOXN3-AS1, GSE1, FGGY,
SGSM1, SCRT1, FSBP, GOLGA6L9, SNCA-AS1, SNX29, FAM90A20, SLC4A11, SRGAP3-AS2, SLC12A6, SLC12A1, STX16, SGMS1-AS1, FBXO24, FBXO25, FAM95B1, FRY, SEC14L1P1, FAM217A, SOCS2, FAM86C2P, GLI4, GLI2, SORL1, SLC9A7P1,
GCOM1, SNCB, GALNS, SLCO1A2, FAAHP1, EPHA10, SLC4A3, GLB1L2, SMIM19, SMIM17, SCUBE2, SCNN1A, GDPD5, SIGLEC11, SEC14L5, FOXRED2, FOXRED1, EME2, SCML4, ERICH6B, SLC32A1, SLC6A14, SLC25A5P1, ERCC3, STRCP1,
SLC29A2, SNX33, FAM209B, SNAPC4, ENTPD2, GSTA4, GPR61, ESPNP, GAS2L3, FAM151A, SHANK2, SDR42E1, SCHIP1, GACAT2, STRC, SNAP91, FOXN3, GGA1, GOLGA8T, STAU2-AS1, GLT8D2, GPR148, FBF1, FANCC, FANCE,
SLC38A8, SSTR5-AS1, ERCC6, FLRT3, GCGR, GCHFR, EFCC1, FAR2P1, SLC25A35, SLC35F3, GPR150, SIDT2, STAMBPL1, SLC37A4, GPR179, GNB3, ERAP1, GPRC5D, STRADB, SDSL, GSTO2, SLC34A3, FAM117B, SLC28A1, SEC31B,
SLC8A2, FGF17, SCTR, FOXG1, FAR2P3, FBXL16, SNTG1, GMPPA, EZH1, SNRNP70, SECISBP2, DYRK2, FXYD3, FXYD2, EYA1, SLC25A27, GLE1, FAR2P2, FGF12, GNPTAB, SLC25A52, SPTBN4, FOXH1, GLIS3-AS1, FIGNL2,
FAM157A, ERICH1, ERICH3, GABRB1, EDA2R, EIF4HP2, SPIRE2, GPR12, SMIM22, STK11IP, MET, FBXL19-AS1, STARD5, SP2-AS1, SCN3B, SCN3A, FZD9, FAM47E, EPB41L4A-AS1, GSAP, FAM174B, SFI1, SMYD2, GABRP, GRK1

Decreased expression (250):
LRIT3 LDHB RHEBP1 CCNB1IP1 MERTK TREM2 CDH5 CCSER2 LRRC8A COQ10B DEDD PLCG1 PPARG CD1D PLEKHG1 COL4A5 PLVAP CXCL14 TOR3A POLR2H POLR2E SMARCA5 CTH MAL CCR6
E2F3 PLEKHO1 PLEKHO2 LSM14A CRYM PLIN3 PLIN2 CSMD1 CD300A DENND5A ORAI1 CTNNB1 CCT2 MID1 CORO1A SNTB1 TRAM1 SLC39A1 POSTN RGL1 SLC16A1 TTL LRCH1 CCNJL CX3CL1
CTHRC1 CPNE2 PON2 OSGIN1 DEGS1 MICALL1 DSTNP2 LMO2 TUBB4A OSBPL6 LRCH2 TSC22D2 CCZ1 LINC01833 NTM LDB2 DUSP6 DUSP4 RGMB COMMD7 DECR1 USP47 SNAPIN TOP1 LIFR
DDIAS SNHG20 UTP4 RIDA UTP11 CTXND1 SNORC SLX9 PLPP1 RUBCNL SLC66A2 DIPK2A DOP1B SLC71A2 DMAC2 DENND2B DARS1 PLPBP SLC61A1 CSK POLD3 PPME1 TUBB2B TUBB2A LRR1
OAT PLCB3 SLC9A6 PODXL LEF1 PLEKHA5 PLEKHA4 DPP10 ORC2 CYB5B PPM1F CCND2 CCND3 LSM12 DDX31 SLC41A1 POP1 DNAL1 DDX11 PPP1CB CP PPM1J PPM1D PPM1E PRKCB
NHERF1 RIMS3 LHFPL2 CD53 DNAJC15 RIC8B MAGOH LIN7C RGCC POLN TWSG1 SNCG DYNLL1 RHBDL3 METRN DCLK1 CXCR1 TRIP6 CTNNBIP1 CSNK1A1 PLSCR1 PLSCR3 OGFRL1 LCN6 PLRG1
RGS19 OPRK1 CTNNA1 SNTA1 SLCO2A1 PPHLN1 EBPL RILPL1 PPA1 TRIM9 LRRC25 SMU1 TUBA1B TUBA1C USP9X TPD52L1 RIN3 CYFIP1 TTC23 LPAR1 RILPL2 RGS4 RGS6 LRP4 LSMEM1
LLPH LRRC3 LRRC1 MAGED4B PNO1 CTSC CTSB TPI1 DDA1 FAT3 CDK2AP1 DLGAP1 CYBA SNRNP27 LGALS1 DNAJA2 LUZP1 LINC01588 CORO2B CCNYL1 DCHS1 LYPLA2 DDX54 TOP2A POLE4
TP53 COL25A1 TTC1 DBN1 NT5E CTNNAL1 TPM3 LINC00092 CRK DAB2IP CRIPT MAGED4 SMURF2 DLL4 NUDCD1 TUSC2 LGR5 CRYGN TWIST2 POLR1C CYP7B1 RCC2 LIMK2 TSEN34 SMOX
RHBDF2 MGAT5 MGAT1 PLOD2 LRRFIP2 LRRFIP1 DHRS7B MGST1 SIX3-AS1 RBX1 TXN TRAF4 OGFOD1 RHOG RHOA RHOB RHOC RHOJ PLS3 NXN CORIN DDAH1 LPP CREB5 CSPG4
